Set: scheuermann's disease
Species: Homo sapiens
Database: Harmonizome dataset DISEASES Text-mining Gene-Disease Association Evidence Scores
Description: An osteochondrosis that results_in abnormal bone growth and curvature located_in thoracic vertebral column. (Human Disease Ontology, DOID_13300)
Set type: disease
Association: gene-disease associations from automated text-mining of biomedical literature
Measurement: association by text-mining

Genes (23):
SMR3A, STRADA, PAX1, CUL4B, COL9A3, HAT1, COL2A1, TRPC3, LUM, HSF4, IHH, VCAN, COL6A1, SOX9, COL1A1, COL1A2, ACAN, ALPG, ALPP, ALPL, CCN6, AKR7A2, NOTCH1
